ammonium transmembrane transporter activity (GO:0008519)
Rattus norvegicus, miEAA, GO Annotations indirect mature

microRNAs (1):
rno-miR-92a-3p
